Organism: Macaca mulatta
Source: Gene Ontology annotations
Aspect: cellular component
Evidence codes: IBA biological aspect of ancestor; IEA electronic annotation

Genes annotated directly (5):
- SPTAN1 (spectrin alpha, non-erythrocytic 1): located in, IEA
- CNTNAP1 (contactin associated protein 1): located in, IEA
- KCNA1 (potassium voltage-gated channel subfamily A member 1): is active in, IBA | located in, IEA
- ERMN (ermin): is active in, IBA | located in, IEA
- NCMAP (non-compact myelin associated protein): is active in, IBA | located in, IEA

GO term: paranode region of axon
An axon part that is located adjacent to the nodes of Ranvier and surrounded by lateral loop portions of myelin sheath.
Identifier: GO:0033270
Synonyms: paranode
Parent terms: is a cellular anatomical structure; part of main axon
